Gene list: LTK IDG kinase ARCHS4 coexpression
Species: Homo sapiens
Database: Enrichr library ARCHS4 IDG Coexp
Set type: genes whose expression correlates most with the named gene across public RNA-seq samples
Resource: http://amp.pharm.mssm.edu/archs4

Genes (299):
ARRB2, LENG8, MED15, CIMAP1B, CSNK1G2, SRRM2, RNASE2, TMC6, CYTH1, IL17RA, TMEM106A, CFP, PKN1, SNRNP70, SYTL1, HLA-B, TLE5, MAPKAPK2, ARHGEF18, SF1, FLT3, SIGIRR, PPM1F, LILRA1, AP1G2,
PGGHG, MACROH2A1, NADK, CLEC11A, CTD-2207O23.3, RFX8, PRMT2IP, RNASET2, PBX2, GFI1, TRABD, PPP6R1, LRCH4, NCF4, ARAP1, MEF2D, NLRP1, MYO9B, PITPNM1, RAB44, EHBP1L1, CARD9, STAT5B, CASP8, LYL1,
FRAT1, EMB, FLOT2, TEP1, DEF6, SRGN, INPP5D, CARMIL2, DCAF15, NCKAP1L, UBA7, STAT6, GMIP, C11orf21, SUN2, ADAM8, INO80E, ADCY7, PSD4, MYO1F, GRK6, MCL1, TXNIP, RASSF1, ITGB2,
LIMD2, TAP2, CTB-133G6.1, CCDC88B, R3HDM4, VASP, GGA3, ACCS, CYBA, GNAI2, WAS, RPS6KA4, ITGA4, RNF166, SH3BP1, CD37, OGT, KLF4, P2RX1, WIPF1, SPN, ANAPC2, BTK, DNM2, CSK,
ANKRD13D, RGL2, NRROS, SAP25, RNF44, CNPY3, PRKD2, DGKQ, NFAM1, TSC22D4, KLF13, ARHGAP30, SHKBP1, SMAP2, PTPN6, RASSF5, MPO, RPSAP41, VILL, ALOX5, PBXIP1, ENGASE, CORO1A, MAN2B1, KDM2A,
HLA-A, ATP2A3, KLF2, UNC13D, HCLS1, PLCB2, RP11-564A8.8, FES, FGD2, MAN2A2, P2RY8, TCIRG1, AC093162.5, CLASRP, SEPTIN6, ANXA11, DENND1C, RASGRP2, EML3, WDTC1, DIAPH1, ARHGAP27, CACNA2D4, AKAP17A, PER1,
ZBTB7B, MYO1G, STK10, RASGRP4, ACAP1, EFHD2, RP11-22B23.1, ZAP70, CTDSP1, GSTK1, NTNG2, RELT, CDC42SE1, FBRS, FGD3, LGALS9, DOCK2, STXBP2, GOLGA8N, MAT2A, PACS1, ESYT2, DBNL, ARRDC2, AHSA2P,
SLC75A1, PTPRE, NUP210, APBB1IP, RGS14, YPEL3, PARVG, SH2B1, OSBPL5, NBEAL2, RPS6KA1, ARHGAP45, IRF3, SPI1, DNAH1, EVI2B, DENND4B, TUBGCP6, FLI1, TRAPPC14, MAU2, CYTH4, MAN2C1, AKNA, ZNF276,
GPSM3, GAK, SAMHD1, FAM193B, SIRPB2, S1PR4, RCSD1, IKZF1, REXO1, JUND, FMNL1, TEPSIN, DENND3, SYK, CLCN7, ZDHHC18, RNPEPL1, TMC8, MLLT6, RASAL3, RGS19, SYNE3, ICAM3, DGKZ, TTC7A,
TMEM259, TYK2, DCANP1, DOK3, NOP53, LYZ, GSDMD, MYO15B, MYD88, NAPSB, ATG16L2, MICAL1, ARHGEF1, HLA-C, CD300LB, ITGAL, TGFB1, AP5B1, PPP1R9B, ADGRE5, CCDC88C, TBC1D10C, TNFRSF14, BTN3A1, ARHGAP4,
RP11-488L18.4, CARD11, HLA-E, PPP1R12C, HDAC10, PIK3CD, PTK2B, ARSA, ABTB1, NLRC5, LRRC25, KCNAB2, DPEP2, CORO7, DOCK8, VAV1, ARHGAP9, ABHD17A, FUT4, SLC12A9, RAC2, LOC440461, USP20, MYADM, COTL1,
RIN3, CYBC1, PRAM1, LYN, SIPA1, FBRSL1, HLA-DMB, RIPOR2, ZYX, FOSB, CTDSP2, PSTPIP1, ABCA7, PRKCD, MROH6, FAM78A, LSP1, VSIR, TPRG1L, FAM53B, CCND3, THEMIS2, AXIN1, FGR
